# Increased Circulating Chloride Level MP:0003019

Organism: Mus musculus
Source: Enrichr library MGI Mammalian Phenotype Level 4 2024
Set type: genes associated with a phenotype
Resource: http://www.informatics.jax.org/

Genes (89):
- Chtf18 (CTF18, chromosome transmission fidelity factor 18)
- Mdk (midkine)
- Slc4a1 (solute carrier family 4 (anion exchanger), member 1)
- Avpr2 (arginine vasopressin receptor 2)
- Srp9 (signal recognition particle 9)
- Ehd1 (EH-domain containing 1)
- Tmem237 (transmembrane protein 237)
- Izumo1r (IZUMO1 receptor, JUNO)
- Aff3 (AF4/FMR2 family, member 3)
- Cdca5 (cell division cycle associated 5)
- Nfat5 (nuclear factor of activated T cells 5)
- Slc5a2 (solute carrier family 5 (sodium/glucose cotransporter), member 2)
- Ppie (peptidylprolyl isomerase E (cyclophilin E))
- Zfp536 (zinc finger protein 536)
- Tenm4 (teneurin transmembrane protein 4)
- Ift20 (intraflagellar transport 20)
- Ermp1 (endoplasmic reticulum metallopeptidase 1)
- Herc1 (HECT and RLD domain containing E3 ubiquitin protein ligase family member 1)
- Kcne1 (potassium voltage-gated channel, Isk-related subfamily, member 1)
- Clk1 (CDC-like kinase 1)
- Myl12a (myosin, light chain 12A, regulatory, non-sarcomeric)
- C1qa (complement component 1, q subcomponent, alpha polypeptide)
- Rbmx (RNA binding motif protein, X chromosome)
- Slc29a3 (solute carrier family 29 (nucleoside transporters), member 3)
- Cacna1i (calcium channel, voltage-dependent, alpha 1I subunit)
- Tmprss15 (transmembrane protease, serine 15)
- Slc12a1 (solute carrier family 12, member 1)
- Kif1b (kinesin family member 1B)
- Mybpc3 (myosin binding protein C, cardiac)
- Wwox (WW domain-containing oxidoreductase)
- Zbtb4 (zinc finger and BTB domain containing 4)
- Dnajc14 (DnaJ heat shock protein family (Hsp40) member C14)
- Alk (anaplastic lymphoma kinase)
- Traf2 (TNF receptor-associated factor 2)
- Ing4 (inhibitor of growth family, member 4)
- Adgrb1 (adhesion G protein-coupled receptor B1)
- Aqp6 (aquaporin 6)
- Cul3 (cullin 3)
- Atrip (ATR interacting protein)
- Cbx6 (chromobox 6)
- Ghr (growth hormone receptor)
- Rnf7 (ring finger protein 7)
- Spmap2l (sperm microtubule associated protein 2 like)
- Myo7b (myosin VIIB)
- Nes (nestin)
- Zfp341 (zinc finger protein 341)
- Ptpn20 (protein tyrosine phosphatase, non-receptor type 20)
- Carf (calcium response factor)
- Klhl3 (kelch-like 3)
- Plppr5 (phospholipid phosphatase related 5)
- Scnn1b (sodium channel, nonvoltage-gated 1 beta)
- Cldn17 (claudin 17)
- Cdca8 (cell division cycle associated 8)
- Ush1c (USH1 protein network component harmonin)
- Dcx (doublecortin)
- Clvs1 (clavesin 1)
- Gys2 (glycogen synthase 2)
- Tppp (tubulin polymerization promoting protein)
- Dbn1 (drebrin 1)
- SLCO1B1
- Cnbp (cellular nucleic acid binding protein)
- Macir (macrophage immunometabolism regulator)
- Mcrs1 (microspherule protein 1)
- Cdh23 (cadherin related 23 (otocadherin))
- Tmem218 (transmembrane protein 218)
- Mc2r (melanocortin 2 receptor)
- Sesn3 (sestrin 3)
- Dach1 (dachshund family transcription factor 1)
- Elmod1 (ELMO/CED-12 domain containing 1)
- Gad2 (glutamic acid decarboxylase 2)
- Klk10 (kallikrein related-peptidase 10)
- Clcnka (chloride channel, voltage-sensitive Ka)
- Ajap1 (adherens junction associated protein 1)
- Eif4g1 (eukaryotic translation initiation factor 4, gamma 1)
- Bhlhe40 (basic helix-loop-helix family, member e40)
- Entpd1 (ectonucleoside triphosphate diphosphohydrolase 1)
- Atp6v0a4 (ATPase, H+ transporting, lysosomal V0 subunit A4)
- Fbxl3 (F-box and leucine-rich repeat protein 3)
- Wnk4 (WNK lysine deficient protein kinase 4)
- Camsap3 (calmodulin regulated spectrin-associated protein family, member 3)
- Usp20 (ubiquitin specific peptidase 20)
- Gimap6 (GTPase, IMAP family member 6)
- Kifbp (kinesin family binding protein)
- Cisd1 (CDGSH iron sulfur domain 1)
- Knop1 (lysine rich nucleolar protein 1)
- Brms1 (breast cancer metastasis-suppressor 1)
- Acat2 (acetyl-Coenzyme A acetyltransferase 2)
- Rrp8 (ribosomal RNA processing 8)
- Htr7 (5-hydroxytryptamine (serotonin) receptor 7)
